Set: pcdh9
Organism: Homo sapiens
Source: Harmonizome dataset GeneRIF Biological Term Annotations
Set type: biological term
Association: gene-biological term associations from literature-supported statements describing functions of genes
Measurement: association by literature curation
protocadherin 9. This gene encodes a member of the protocadherin family, and cadherin superfamily, of transmembrane proteins containing cadherin domains. These proteins mediate cell adhesion in neural tissues in the presence of calcium. The encoded protein may be involved in signaling at neuronal synaptic junctions. Sharing a characteristic with other protocadherin genes, this gene has a notably large exon that encodes multiple cadherin domains and a transmembrane region. Alternatively spliced transcript variants encoding distinct isoforms have been found for this gene. [provided by RefSeq, Nov 2012] (NCBI Entrez Gene Database, 5101)

Genes (2):
- CTNNB1 (catenin beta 1)
- PCDH9 (protocadherin 9)
